Gene set: rnf13
Species: Homo sapiens
Database: Harmonizome dataset GeneRIF Biological Term Annotations
Description: ring finger protein 13. The protein encoded by this gene contains a RING zinc finger, a motif known to be involved in protein-protein interactions. The specific function of this gene has not yet been determined. Alternatively spliced transcript variants that encode the same protein have been reported. A pseudogene, which is also located on chromosome 3, has been defined for this gene. [provided by RefSeq, Jul 2008] (NCBI Entrez Gene Database, 11342)
Set type: biological term
Association: gene-biological term associations from literature-supported statements describing functions of genes
Measurement: association by literature curation

Genes (2):
- RNF13 (ring finger protein 13)
- RNF167 (ring finger protein 167)
